GO term: mRNA splice site recognition
Species: Macaca mulatta
Database: Gene Ontology annotations
Description: Selection of a splice site by components of the assembling spliceosome.
Identifier: GO:0006376
Parent terms: is a protein-RNA complex assembly; part of spliceosomal complex assembly
Child terms with annotated genes: mRNA 3'-splice site recognition (2); mRNA 5'-splice site recognition (5)
Aspect: biological process
Evidence codes: IBA biological aspect of ancestor; IEA electronic annotation

Genes annotated directly (5):
- LOC711104: involved in, IBA; IEA
- LUC7L (LUC7 like): involved in, IEA; IBA
- KHDC4 (KH domain containing 4, pre-mRNA splicing factor): involved in, IBA; IEA
- CELF2 (CUGBP Elav-like family member 2): involved in, IBA; IEA
- LUC7L3 (LUC7 like 3 pre-mRNA splicing factor): involved in, IEA; IBA

Genes annotated directly: involved in, IEA (10):
SRSF9, SETX, SRSF10, YTHDC1, NOL3, LUC7L2, CELF1, SRSF1, SRSF6, A0A1D5Q1A7

Genes annotated directly: involved in, IBA (5):
CELF3, CELF4, CELF5, CELF6, PUF60

Further genes annotated to more specific terms (7):
ISY1 PRPF39 PSIP1 SFSWAP SLU7 SNRPC SRSF12
